# GO0002467 germinal center formation

Organism: Homo sapiens
Source: miEAA, miRWalk GO mature

microRNAs (21):
- hsa-miR-98-5p
- hsa-miR-145-5p
- hsa-miR-92a-3p
- hsa-miR-127-3p
- hsa-let-7b-5p
- hsa-miR-10a-5p
- hsa-miR-423-5p
- hsa-miR-339-5p
- hsa-miR-30b-5p
- hsa-miR-223-3p
- hsa-let-7c-5p
- hsa-miR-26b-5p
- hsa-miR-122-5p
- hsa-miR-124-3p
- hsa-miR-155-5p
- hsa-miR-320a-3p
- hsa-miR-9-5p
- hsa-miR-335-5p
- hsa-miR-1-3p
- hsa-miR-21-5p
- hsa-miR-193b-3p
